Disease: Orofaciodigital Syndromes
Species: Homo sapiens
Database: DisGeNET, curated associations
UMLS: C0029294
Class: Disease or Syndrome

Associated genes (6):
- OFD1 (OFD1 centriole and centriolar satellite protein): score 0.59; GENOMICS_ENGLAND; 0 papers
- TMEM107 (transmembrane protein 107): score 0.43; GENOMICS_ENGLAND; 1 papers
- C2CD3 (C2 domain containing 3 centriole elongation regulator): score 0.32; CTD; 1 papers
- DDX59 (DEAD-box helicase 59): score 0.32; GENOMICS_ENGLAND; 1 papers
- SCLT1 (sodium channel and clathrin linker 1): score 0.32; GENOMICS_ENGLAND; 1 papers
- FAM149B1 (family with sequence similarity 149 member B1): score 0.31; GENOMICS_ENGLAND; 1 papers
